# Schaffer collateral - CA1 synapse

Organism: Gallus gallus
Source: Gene Ontology annotations
Aspect: cellular component
Evidence codes: IEA electronic annotation

A synapse between the Schaffer collateral axon of a CA3 pyramidal cell and a CA1 pyramidal cell.

Genes annotated directly: is active in, IEA (52):
- FYN (FYN proto-oncogene, Src family tyrosine kinase)
- NETO1 (neuropilin and tolloid like 1)
- SLC9A6 (solute carrier family 9 member A6)
- HIP1 (huntingtin interacting protein 1)
- APBA2 (amyloid beta precursor protein binding family A member 2)
- LRFN2 (leucine rich repeat and fibronectin type III domain containing 2)
- IQSEC1 (IQ motif and Sec7 domain 1)
- EPHA4 (EPH receptor A4)
- MYO9A (myosin IXA)
- NEFL (neurofilament, light polypeptide)
- BSN (bassoon presynaptic cytomatrix protein)
- PRSS12 (serine protease 12)
- PTPRS (protein tyrosine phosphatase, receptor type S)
- CADM1 (cell adhesion molecule 1)
- CACNG3 (calcium voltage-gated channel auxiliary subunit gamma 3)
- FBXL20 (F-box and leucine rich repeat protein 20)
- CTNNB1 (catenin beta 1)
- SLC1A1 (solute carrier family 1 member 1)
- SNX27 (sorting nexin family member 27)
- DVL1 (dishevelled segment polarity protein 1)
- GIPC1 (GIPC PDZ domain containing family member 1)
- NOTCH1 (notch 1)
- CPLX1 (complexin 1)
- NEFH (neurofilament heavy polypeptide)
- CDH11 (cadherin 11)
- EEA1 (early endosome antigen 1)
- TNR (tenascin R)
- PLPPR4 (phospholipid phosphatase related 4)
- ITPR1 (inositol 1,4,5-trisphosphate receptor type 1)
- LRRC4C (leucine rich repeat containing 4C)
- UBE2I (ubiquitin conjugating enzyme E2 I)
- PLAT (plasminogen activator, tissue type)
- A0A8V0ZNK1
- GRM1 (glutamate metabotropic receptor 1)
- ITGB1 (integrin subunit beta 1)
- PAFAH1B1 (platelet activating factor acetylhydrolase 1b regulatory subunit 1)
- ARHGDIA (Rho GDP dissociation inhibitor alpha)
- SYNPO (synaptopodin)
- MYO6 (myosin VI)
- ADRB1 (adrenoceptor beta 1)
- ADORA2B (adenosine A2b receptor)
- SYNGR1 (synaptogyrin 1)
- PPP3R1 (protein phosphatase 3 regulatory subunit B, alpha)
- PFN2 (profilin 2)
- BCR (BCR activator of RhoGEF and GTPase)
- DGKB (diacylglycerol kinase beta)
- DGKI (diacylglycerol kinase iota)
- ADCY1 (adenylate cyclase 1)
- CAPZB (capping actin protein of muscle Z-line beta subunit)
- CACNG2 (calcium voltage-gated channel auxiliary subunit gamma 2)
- RAP2A (RAP2A, member of RAS oncogene family)
- SYN2 (synapsin II)

Identifier: GO:0098685
Parent terms: is a synapse
